PMC7486119-elife-60637-supp1.xlsx-Down log2FC -1-Unnamed 1
Homo sapiens, Enrichr library Rummagene signatures

Study: PMC7486119
Set type: gene sets mined from supplementary tables of open-access papers
Resource: https://rummagene.com/

Labelled down (383):
SACK1H ARFGEF3 ITGA3 DSC3 INSM1 TJP3 PRKACA SH3YL1 SLC44A2 SULT1A4 TTC39B SPIN4 ANK2 MGP ITGB6 MYBPC2 SFRP1 STRA6 PCDH1 IDO1 F11R OSBPL10 FCHSD1 KRT8 GFPT2
NCAM1 EPHX1 KDF1 CD44 AVIL MYO1D PITX2 ANXA4 MAGEA9B MAGEA4 S100A4 SULT1A2 WNK2 AKR1B10 PPP2R3A RAB27A KCTD15 ELMO3 MAGEA9 PLPP3 S100A2 TFAP2A EPB41L4B CACNA2D2 MAP2
MYO6 MTARC1 SH3D19 NAV2 RBP1 PLIN2 ETHE1 TACSTD2 LLGL2 PLA2G2A SDHA COL18A1 CERS4 MYH14 TACC2 PHLDA3 ALDH1A3 ADH1C TGFB2 PDZK1IP1 CD14 GM2A SNX7 PPIC ANXA8L1
MARK1 LAD1 KRT6A JUP COMTD1 CRABP2 ANO1 LSR SPRY1 ADH1A KRT19 PPP1R13L SDC1 S100A14 STARD10 PKP2 SERPINA7 MTARC2 TMEM40 S100A3 MCL1 ANPEP SPECC1 SERPINB1 CP
TUBA4A CLDN3 PFKFB2 SIGIRR RBBP8NL NEBL POF1B TPM1 RAB29 CD59 NHSL3 FHIT EGFR GPM6A PHACTR2 PPM1H PLPP2 UGGT2 MAGEA11 OXR1 TTC39A ARHGAP29 CRYBG2 CASP14 DNM1
SLC6A14 SUOX PHLDA2 STEAP4 MYO1E SPINT1 FOXC1 PROX1 MAGEA10 TNK1 DSG2 ACSS2 DSC2 PDE5A MAGEA3 ZNF185 MAPK13 GRAMD2B KRT16 MUC1 MYO5B SMPDL3B HEBP2 FBLN1 MELTF
KRT80 PTPRG S100A16 VCAN PROM1 EFNB2 ACSL5 CRYM CTDSPL OAT ADH1B NECTIN4 SOX9 LNX1 S100A7 SOWAHB SH2D4A DHRS3 OCLN MBP ASAH1 RBM47 EPCAM SULT1A1 KRT4
FAAH MAL2 CYP4X1 SSH3 PALMD SUSD2 MAN1C1 PRKCD KSR1 ALOX5 MAGEA2B EPB41L3 H1-6 PDZRN3 IGSF3 CD46 AIF1L EMC2 EPS8L1 KRT6B MAP7 CDH1 DHRS11 SLC27A2 CD9
EFHD1 S100A7P3 GRHL2 HPSE ELAPOR1 SORBS2 DHRS2 TNFAIP2 ERICH5 SACK1B CDH3 EPB41L1 PDLIM1 INAVA VSIR ITGA6 PANK3 ANK3 NCEH1 CASK VTCN1 CXADR EFNA3 MAGEA12 NUDT16
CDC42BPG RHBDL2 MAN1A1 SORT1 GRB7 S100A7A KRT23 SEPTIN3 ST14 CDS1 ITGA2 RAB27B KRT18 MARCKS CALML5 GALNT3 FOXI1 SULT1A3 KRT86 DTX4 CARMIL1 HMX2 REEP1 ARHGEF19 IL18
MAGEA1 BAIAP2L1 KRT6C ACSL1 TPM4 KRT14 KRT71 GPRC5A VGLL1 VAMP8 SLC1A6 MYO5C PTGES PTGFRN SORBS1 CCDC9B LGALS3 MET AURKB PYCARD KRT15 TPMT APBA1 PLCG2 TAGLN3
HID1 SLC22A5 EHF MCF2L BCAR3 MAGEA8 ESRP1 EMP2 LRRC8B MAGEA2 RYR1 ESRP2 AZGP1 CYP27A1 ADGRG6 RHPN2 GCA SERPINA3 HLA-DQB2 ASS1 FUCA2 CTSZ ALDH1A1 KYNU PKP3
KRT5 RAB25 NMRK1 TSPAN15 RHPN2P1 PICK1 CD82 TPD52L1 CDCP1 RTKN ANK1 FAM114A1 IMPA2 KLK5 STAP2 AIFM2 H1-0 HTRA1 GYG1 ANXA3 SPINT2 ATP6V1B1 RARRES1 KLHL36 IGFBP3
SUMF2 KRT7 SIPA1L1 SCRN2 ANXA8 FCHO2 KIF21A ERBB4 MPP7 FHIP1A LANCL2 PLEKHA6 SERPINB5 MME DSP S100A8 ATP1B1 EOGT VWA3A MAGEA6 AKR1B15 SUGCT S100A9 DOCK9 HLA-DQB1
TRIM50 TRIM29 PTPN18 ARHGAP8 TLE2 MARVELD3 MBNL2 CDKN2A BCAM KCNN4 LXN BROX CORO2A SLC67A1 AGR2 CCDC175 TNS3 ACY1 TJP2 EPS8L2 N4BP3 AGAP1 MLPH CYP1B1 CGNL1
SOSTDC1 SFN EFCAB3 PLAAT3 FABP6 CYB5A KRT17 AHNAK2
